# renal cortical arterial system

Organism: Mus musculus
Source: Alliance of Genome Resources curated wild-type expression
Aspect: anatomical structure

Genes expressed here (45):
- Tek (TEK receptor tyrosine kinase): (TS27, RNA in situ) PMID:10446940
- Myl9 (myosin, light polypeptide 9, regulatory): (TS23, RNA in situ); (TS28, RNA in situ)
- Vim (vimentin): (TS26, RNA in situ)
- Nkx3-1 (NK3 homeobox 1): (TS23, RNA in situ)
- Ptch1 (patched 1): (TS28, RNA in situ)
- Akr1b7 (aldo-keto reductase family 1, member B7): (TS26, RNA in situ)
- Ano1 (anoctamin 1, calcium activated chloride channel): (TS23, RNA in situ)
- Bach2os (BTB and CNC homology 2, opposite strand): (TS23, RNA in situ)
- Pecam1 (platelet/endothelial cell adhesion molecule 1): (TS28, RNA in situ); (TS26, RNA in situ)
- Thbd (thrombomodulin): (TS28, immunohistochemistry) PMID:28306049
- Lgals1 (lectin, galactose binding, soluble 1): (TS23, RNA in situ)
- Tgfb1i1 (transforming growth factor beta 1 induced transcript 1): (TS23, RNA in situ)
- Ren1 (renin 1 structural): (TS26, RNA in situ)
- Heyl (hairy/enhancer-of-split related with YRPW motif-like): (TS23, RNA in situ)
- Tes (testin LIM domain protein): (TS23, RNA in situ)
- Sox7 (SRY (sex determining region Y)-box 7): (TS23, RNA in situ)
- Angpt2 (angiopoietin 2): (TS23, RNA in situ)
- Wnk4 (WNK lysine deficient protein kinase 4): (TS26, RNA in situ)
- Myh11 (myosin, heavy polypeptide 11, smooth muscle): (TS28, RNA in situ)
- Reln (reelin): (TS23, RNA in situ)
- Bcl6b (B cell CLL/lymphoma 6, member B): (TS23, RNA in situ)
- Cldn6 (claudin 6): (TS28, RNA in situ)
- Slco2a1 (solute carrier organic anion transporter family, member 2a1): (TS23, RNA in situ)
- Sox18 (SRY (sex determining region Y)-box 18): (TS23, RNA in situ)
- Depp1 (DEPP1 autophagy regulator): (TS26, RNA in situ)
- Itga7 (integrin alpha 7): (TS28, RNA in situ)
- Hopx (HOP homeobox): (TS23, RNA in situ)
- Cdh11 (cadherin 11): (TS28, RNA in situ)
- Lrp2 (low density lipoprotein receptor-related protein 2): (TS23, immunohistochemistry)
- Jag1 (jagged 1): (TS23, RNA in situ)
- Mfap4 (microfibrillar-associated protein 4): (TS23, RNA in situ)
- Tpm2 (tropomyosin 2, beta): (TS28, RNA in situ); (TS23, RNA in situ)
- Nuak1 (NUAK family, SNF1-like kinase, 1): (TS26, RNA in situ); (TS28, RNA in situ)
- Csrp1 (cysteine and glycine-rich protein 1): (TS28, RNA in situ)
- Id3 (inhibitor of DNA binding 3): (TS23, RNA in situ)
- Actc1 (actin, alpha, cardiac muscle 1): (TS28, RNA in situ)
- Aff1 (AF4/FMR2 family, member 1): (TS28, RNA in situ) PMID:9365243
- Ptp4a3 (protein tyrosine phosphatase 4a3): (TS28, RNA in situ); (TS26, RNA in situ)
- Aqp1 (aquaporin 1): (TS23, immunohistochemistry)
- Rgs5 (regulator of G-protein signaling 5): (TS23, RNA in situ)
- Sparc (secreted acidic cysteine rich glycoprotein): (TS23, RNA in situ)
- Tmem100 (transmembrane protein 100): (TS23, RNA in situ)
- Myct1 (myc target 1): (TS23, RNA in situ)
- Mgp (matrix Gla protein): (TS23, RNA in situ)
- Ltbp1 (latent transforming growth factor beta binding protein 1): (TS23, RNA in situ)

Further genes annotated to more specific terms (5):
Acta2, Efnb2, Kdr, Pald1, Zfp87

Identifier: EMAPA:28147
Parent terms: part of renal cortical vasculature
Child terms with annotated genes: interlobular artery (11); arcuate artery (13)
